Organism: Mus musculus
Source: Enrichr library MGI Mammalian Phenotype Level 4 2024
Set type: genes associated with a phenotype
Resource: http://www.informatics.jax.org/

Genes (27):
Arhgef3, Atp1a2, Cacna1s, Ca3, Dmd, Dnm2, Esr2, Grk5, Kcnma1, Kcnmb1, Lep, Mtmr14, Mybpc2, Myh11, Mylk, Neb, Pvalb, Ryr1, Ryr3, Scn4a, Sgca, Sgcd, Sptbn4, Srl, Tnnt1,
Tpm3, Ttn

Set: Abnormal Muscle Contractility MP:0005620
